Disease: immunodeficiency 14
Species: Caenorhabditis elegans
Database: Alliance of Genome Resources disease annotations
Description: A combined T cell and B cell immunodeficiency characterized by B- and T-cell abnormalities and onset of recurrent sinopulmonary and other infections in early childhood that has material basis in heterozygous activating mutation in the PIK3CD gene on chromosome 1p36.22.
Identifier: DOID:0111936
Synonyms: activated PI3K-delta syndrome; APDS; APDS (Activated PI3K-delta Syndrome); APD Syndrome; IMD14; p110-delta-activating mutation causing senescent T cells, lymphadenopathy, and immunodeficiency
Parent terms: is a autosomal dominant disease; is a combined T cell and B cell immunodeficiency
Evidence codes: IEA electronic annotation

Associated genes (1):
- age-1 (Phosphatidylinositol 3-kinase age-1): implicated via orthology, IEA based on PIK3CD (Hsa), Pik3cd (Mmu)
